GO term: negative regulation of platelet activation
Species: Bos taurus
Database: Gene Ontology annotations
Description: Any process that decreases the rate or frequency of platelet activation. Platelet activation is a series of progressive, overlapping events triggered by exposure of the platelets to subendothelial tissue.
Identifier: GO:0010544
Parent terms: is a regulation of platelet activation; is a negative regulation of blood coagulation; is a negative regulation of cell activation
Regulates: negatively regulates platelet activation
Child terms with annotated genes: negative regulation of platelet aggregation (10)
Aspect: biological process
Evidence codes: IEA electronic annotation; ISS sequence or structural similarity

Genes annotated directly (3):
- SERPINE2 (serpin family E member 2): involved in, IEA
- PDGFA (platelet derived growth factor subunit A): involved in, ISS
- APOE (apolipoprotein E): involved in, IEA

Further genes annotated to more specific terms (9):
- PRKCD (protein kinase C delta)
- SH2B3 (SH2B adaptor protein 3)
- A0AAF6ZA83
- ADAMTS18 (ADAM metallopeptidase with thrombospondin type 1 motif 18)
- CD9 (CD9 molecule)
- TMX1 (thioredoxin related transmembrane protein 1)
- P00974
- PRKG1 (protein kinase cGMP-dependent 1)
- ALOX12 (arachidonate 12-lipoxygenase, 12S type)
